microRNA set: peptidyl-glutamate ADP-deribosylation (GO:0140291)
Species: Homo sapiens
Database: miEAA, GO Annotations indirect mature

microRNAs (31):
hsa-miR-1-3p, hsa-miR-1182, hsa-miR-1238-3p, hsa-miR-129-5p, hsa-miR-1470, hsa-miR-153-5p, hsa-miR-1915-5p, hsa-miR-24-3p, hsa-miR-3674, hsa-miR-4252, hsa-miR-4292, hsa-miR-4469, hsa-miR-4524a-3p, hsa-miR-4524b-3p, hsa-miR-4667-3p, hsa-miR-4725-5p, hsa-miR-4732-5p, hsa-miR-4786-3p, hsa-miR-486-3p, hsa-miR-486-5p, hsa-miR-502-5p, hsa-miR-504-5p, hsa-miR-618, hsa-miR-660-3p, hsa-miR-670-3p,
hsa-miR-6791-5p, hsa-miR-6808-3p, hsa-miR-6832-5p, hsa-miR-6841-3p, hsa-miR-6852-5p, hsa-miR-7973
